# cardiolipin synthase (CMP-forming) activity

Organism: Homo sapiens
Source: Gene Ontology annotations
Aspect: molecular function
Evidence codes: IBA biological aspect of ancestor; IDA direct assay; IEA electronic annotation; IMP mutant phenotype; TAS traceable author statement

Catalysis of the reaction: a CDP-1,2-diacyl-sn-glycerol + a 1,2-diacyl-sn-glycero-3-phospho-(1'-sn-glycerol) = a cardiolipin + CMP + H+.

Genes annotated directly (1):
- CRLS1 (cardiolipin synthase 1): enables, IDA PMID:16678169; IDA PMID:16716149; IMP PMID:35147173; TAS; 2 more

Identifier: GO:0043337
Synonyms: CDP-diacylglycerol-phosphatidylglycerol phosphatidyltransferase activity
Parent terms: is a phosphatidyltransferase activity
